Disease: metachondromatosis
Species: Mus musculus
Database: Alliance of Genome Resources disease annotations
Description: An osteochondrodysplasia characterized by the presence of both multiple multiple enchondromas and exostoses that has material basis in heterozygous mutation in the PTPN11 gene on chromosome 12q24.13.
Identifier: DOID:0111512
Synonyms: METCDS
Parent terms: is a hereditary multiple exostoses; is a Bone Neoplasms
Evidence codes: IEA electronic annotation

Associated genes (1):
- Ptpn11 (protein tyrosine phosphatase, non-receptor type 11): implicated via orthology, IEA based on PTPN11 (Hsa)
